Organism: Homo sapiens
Source: Harmonizome dataset HumanCyc Pathways
Set type: pathway
Association: protein-pathway associations from curated pathways
Measurement: association by literature curation

Genes (2):
- GATM (glycine amidinotransferase)
- GAMT (guanidinoacetate N-methyltransferase)

Gene list: creatine biosynthesis
The chemical reactions and pathways resulting in the formation of creatine, N-[amino(imino)methyl]-N-methylglycine. Creatine is formed by a process beginning with amidino group transfer from L-arginine to glycine to form guanidinoacetate, followed by methyl group transfer from S-adenosyl-L-methionine to guanidinoacetate; it is then is phosphorylated to form a pool that stores high energy phosphate for the replenishment of ATP during periods of high, or fluctuating energy demand. In animals, most creatine is transported to and used in muscle. (Gene Ontology, GO_0006601)
Link: http://humancyc.org/HUMAN/NEW-IMAGE?type=PATHWAY&object=GLYCGREAT-PWY
